# calcium, potassium:sodium antiporter activity (GO:0008273)

Organism: Mus musculus
Source: miEAA, GO Annotations indirect mature

microRNAs (28):
- mmu-let-7b-5p
- mmu-miR-149-5p
- mmu-miR-15a-5p
- mmu-miR-17-5p
- mmu-miR-181a-5p
- mmu-miR-194-5p
- mmu-miR-19b-3p
- mmu-miR-26a-5p
- mmu-miR-297a-5p
- mmu-miR-297b-5p
- mmu-miR-297c-5p
- mmu-miR-301b-3p
- mmu-miR-324-3p
- mmu-miR-340-5p
- mmu-miR-362-5p
- mmu-miR-425-5p
- mmu-miR-466d-5p
- mmu-miR-466i-5p
- mmu-miR-466k
- mmu-miR-466l-5p
- mmu-miR-466n-5p
- mmu-miR-5101
- mmu-miR-543-3p
- mmu-miR-544-5p
- mmu-miR-592-5p
- mmu-miR-758-3p
- mmu-miR-7b-5p
- mmu-miR-9-5p
